# ULK2 (unc-51 like autophagy activating kinase 2)

Organism: Homo sapiens
Source: KEA3, mentha library
Content: binding partners from mentha

Interacting proteins (55):
- POLA2 (DNA polymerase alpha 2, accessory subunit)
- ULK2 (unc-51 like autophagy activating kinase 2)
- LNX1 (ligand of numb-protein X 1)
- PPP2R1B (protein phosphatase 2 scaffold subunit Abeta)
- YWHAH (tyrosine 3-monooxygenase/tryptophan 5-monooxygenase activation protein eta)
- PRKAA1 (protein kinase AMP-activated catalytic subunit alpha 1)
- DIXDC1 (DIX domain containing 1)
- PRKAG1 (protein kinase AMP-activated non-catalytic subunit gamma 1)
- OBSL1 (obscurin like cytoskeletal adaptor 1)
- PRKAB2 (protein kinase AMP-activated non-catalytic subunit beta 2)
- MAP1LC3B (microtubule associated protein 1 light chain 3 beta)
- FLNA (filamin A)
- SSBP3 (single stranded DNA binding protein 3)
- IRF1 (interferon regulatory factor 1)
- PPP2R2D (protein phosphatase 2 regulatory subunit Bdelta)
- WIPI2 (WD repeat domain, phosphoinositide interacting 2)
- LUC7L2 (LUC7 like 2, pre-mRNA splicing factor)
- HNRNPA2B1 (heterogeneous nuclear ribonucleoprotein A2/B1)
- IPO9 (importin 9)
- PRKAB1 (protein kinase AMP-activated non-catalytic subunit beta 1)
- CBX6 (chromobox 6)
- GABARAP (GABA type A receptor-associated protein)
- GLRX3 (glutaredoxin 3)
- SETDB1 (SET domain bifurcated histone lysine methyltransferase 1)
- PRKAG2 (protein kinase AMP-activated non-catalytic subunit gamma 2)
- GLDC (glycine decarboxylase)
- CSNK1D (casein kinase 1 delta)
- RB1CC1 (RB1 inducible coiled-coil 1)
- SYNGAP1 (synaptic Ras GTPase activating protein 1)
- GABARAPL2 (GABA type A receptor associated protein like 2)
- DBN1 (drebrin 1)
- GABARAPL1 (GABA type A receptor associated protein like 1)
- SNW1 (SNW domain containing 1)
- CREB1 (cAMP responsive element binding protein 1)
- SQSTM1 (sequestosome 1)
- ZNF32 (zinc finger protein 32)
- EEF1B2 (eukaryotic translation elongation factor 1 beta 2)
- MAPK3 (mitogen-activated protein kinase 3)
- KIF11 (kinesin family member 11)
- WDR6 (WD repeat domain 6)
- ATG13 (autophagy related 13)
- CDC37 (cell division cycle 37, HSP90 cochaperone)
- MTA2 (metastasis associated 1 family member 2)
- AASDHPPT (aminoadipate-semialdehyde dehydrogenase-phosphopantetheinyl transferase)
- PYCR3 (pyrroline-5-carboxylate reductase 3)
- ATG101 (autophagy related 101)
- WDR26 (WD repeat domain 26)
- PLK1 (polo like kinase 1)
- CKAP4 (cytoskeleton associated protein 4)
- NASP (nuclear autoantigenic sperm protein)
- PRKAA2 (protein kinase AMP-activated catalytic subunit alpha 2)
- PPP5C (protein phosphatase 5 catalytic subunit)
- HBS1L (HBS1 like translational GTPase)
- CLNS1A (chloride nucleotide-sensitive channel 1A)
- YWHAE (tyrosine 3-monooxygenase/tryptophan 5-monooxygenase activation protein epsilon)
